Organism: Mus musculus
Source: miEAA, miRPathDB GO Biological process mature

microRNAs (17):
- mmu-miR-1191b-3p
- mmu-miR-1224-5p
- mmu-miR-130b-3p
- mmu-miR-135a-5p
- mmu-miR-135b-5p
- mmu-miR-1901
- mmu-miR-1949
- mmu-miR-28a-5p
- mmu-miR-3058-5p
- mmu-miR-3079-5p
- mmu-miR-3109-3p
- mmu-miR-324-5p
- mmu-miR-34b-3p
- mmu-miR-378a-3p
- mmu-miR-5128
- mmu-miR-708-5p
- mmu-miR-7650-3p

microRNA set: sensory organ development
